underdevelopment
Homo sapiens, DisGeNET, all sources

UMLS: C0020636
Class: Congenital Abnormality

Score below 0.1, mostly text-mined (22):
RUNX1 PAX6 VDR CDKN2B GAB1 PROP1 TBX3 XDH ZNF148 CLOCK EIF4A3 LCMT2 MRPL28 ADAM28 SUB1 NXT1 THOC2 LIN28A COL18A1 UCN3 HT H3P9
